ZNF180 (zinc finger protein 180)
Homo sapiens, ChIP-Atlas target genes

Method: ChIP-seq peaks within 1 kb of the transcription start site, averaged over public experiments; at most 1,000 genes are listed

Genes ranked by mean peak score (821):
MTRNR2L2, NPAS4, MTRNR2L8, XKR7, IQSEC3, HTR5A, CELSR3, GLRA1, CRNKL1, CFAP61, L1CAM, RAB37, LARP1, EPHA10, CPLX2, SNAP25, PRMT5, BARHL1, SST, CHGB, HES3, SLC12A5, WDR74, DNAJC6, SLC7A6OS,
PRMT7, RANBP3, MAPK8IP2, TCEA2, MMP24, NPPB, KDM3A, RNF130, UCKL1, POLR3E, H4C12, SCGN, HS3ST2, SLC44A1, KLF11, C19orf53, STK25, ANK1, PANK4, CLASP2, PGBD5, SRRM3, ST3GAL2, FMNL3, SCRT1,
RTEL1, LEMD3, LHFPL5, H4C11, CTF1, PCNA, GRM1, EIF4A3, HBQ1, STMN3, PPP4R2, PRKDC, MCM4, VWC2L, ZFYVE27, CHRM4, HEMK2, STX16, LUC7L, TIMM21, NDUFS7, FBXO15, CWC25, SVOP, MRPL3,
TMEM181, PTPRN, CCDC90B, ANKRD36C, ZNFX1, H4C3, TMEM242, CYB5R4, CDCA7, USP14, GPR78, CCDC92B, ANKRD36, SNRPB2, SLC35E2A, RPS13, CHRNB2, PDE1C, ZCCHC7, POLG, NTSR2, KCNK12, MMACHC, CCDC163, SRBD1,
RBM28, TOR2A, H3C3, UTP11, OGDHL, WDR36, HPCA, TBX6, H4C2, AATF, SGK1, POLDIP3, OLA1, KNL1, CPQ, PTPRS, DTD2, CDIP1, OPRM1, CCDC83, BANP, PIK3R3, GJA10, VRK2, SMPD3,
FBXO31, EVI5, NSUN5, LTV1, GDAP1, PRRT1, PPT2, PPRC1, PMVK, SPOP, NRSN1, MRPL21, IGHMBP2, CALR3, CALCOCO1, C19orf44, TRIM44, HMGA1, CRH, ZNF473, VRK3, TOB1, SCRIB, MEST, G2E3,
RPGRIP1L, RIOK2, IFRD2, FTO, MBIP, H1-2, E2F3, CDC27, NHLRC1, TSPYL4, DSE, CERS6, STAU1, NUF2, MAT2A, COPS7B, VGF, MLXIP, BRMS1L, GCFC2, CAPN10, MFF, ARL6IP1, PTP4A2, GMNN,
PET117, KAT14, E2F6, BIRC5, WBP2, PTGES3, TM9SF1, NUP153, NUDT3, LOC389831, CENPA, TCFL5, KATNA1, H1-4, EBAG9, DNER, ADGRG6, PTCD3, POLR1A, ODC1, CHGA, ALG1, TUBGCP3, SNAI1, PNPT1,
LSM5, POLR3G, NOP14, MBLAC2, GRK4, BMS1, PKM, NDUFAF5, ESF1, CDK5RAP3, SEC24A, NCOA7, MRPL58, MNAT1, MITD1, HIKESHI, H4C15, H4C14, SCG3, GPR6, FCSK, ANAPC11, ALYREF, AK2, SPTSSA,
RBM25, KANSL2, EPM2A, TTI2, CFAP418, SRPK1, SEH1L, PISD, MIA2, AXIN2, AHI1, ORMDL3, AHCYL2, USPL1, SLC39A3, HMGB1, DSTYK, TMEM169, PECR, HES6, ABCA3, UBR4, MRPS35, MC1R, GTF3C3,
MRPL44, DCP1A, SCAMP5, RPL10A, MTHFD1, KANSL3, IMP3, TACO1, SLC35E2B, NPDC1, MTF2, H2BC8, H2AC8, UPF3A, TMA16, SRSF6, KBTBD7, CCNC, ZNF878, ZNF337, ZC3H7A, TMEM106B, SLC3A2, SEC61G, PHOSPHO2,
NDUFA6, LCLAT1, CFAP210, RPL23, QTRT2, NME1-NME2, NME1, MRM3, GLOD4, GINS3, CCDC191, TECR, SHF, PSMC3IP, DYNC1I2, DNAJB1, DDX19A, UFL1, TIGD1, RABGGTA, PHF20, NUDT13, LOC112694756, EIF4E2, ABCB6,
RPL37A, POLR2C, PDE4C, HM13, ENO1, CDKN2C, TRDMT1, SLC25A10, PSMF1, KHDRBS1, FUS, FASTKD1, FAM177A1, APOA2, SLC25A21, NSFL1C, MED31, H4C5, FEM1A, DHDDS, C17orf100, TNPO1, TINF2, RFC1, HECTD1,
DPY19L4, UBE2Q1, MSH5, HDAC4, GPN3, FAM216A, USP37, RBM34, PGRMC2, NUFIP2, GEMIN2, GARS1, CNOT9, CMTR2, SUPT3H, SNRPD1, RNF6, RNF187, DHRS2, CCDC59, UBR2, TPH2, RIC8B, MEA1, KLHDC3,
HEATR5A, FBXO33, DAD1, C10orf88, AP3B2, TOB2, TATDN3, SLBP, SEC61A1, PTPDC1, NSL1, MRPL1, MED23, KIF23, CTNNB1, SLC38A1, SAYSD1, RGMB, PTPRA, POLR1B, NBPF1, MRPL39, GTF2H2C, GTF2H2, CTU1,
CALM2, SEZ6L2, PCYT1A, NUP62, NELFA, MRPS18C, IL4I1, HELQ, DHX9, ATF5, ASPHD1, WASHC4, RGPD8, RGPD6, RGPD5, PMS2, NOL7, MPHOSPH10, MCEE, LCORL, KCTD2, HDAC2, TSLIG3B, ATP5PD, AIMP2,
RBM18, NOC3L, MYL12B, MRRF, CCDC88A, STK4, H3C2, FANCL, ZNF219, SCLY, POLR2J3, PNN, PIGF, PEX3, OSTC, NT5DC1, KBTBD6, DVL2, DNAJC11, CRIPT, BLOC1S6, ADAT2, WASHC2C, NEU1, MAPK8,
STIP1, KCTD13, CTDP1, AGFG1, ZNF292, ZGPAT, TTI1, TRAK2, STRADB, SMIM26, RPRD1B, GPHRA, FANCI, ARFRP1, SRSF7, SIRT4, RAD50, H4C4, H2BC17, H2AC17, CHMP4B, CCDC66, ZNF341, SHQ1, MOB4,
ATP5MC2, ATIC, UGDH, RBM42, PTPN1, ELP1, EIF2D, CKS2, C17orf75, ABITRAM, STXBP6, PLS1, STX18, SRSF5, SGTA, PSMD7, H3-3B, ZFP1, RPP38, PTDSS1, PSMD3, NPRL2, NHEJ1, MTERF3, EIF3B,
CYB561D2, ZNF92, TXNDC9, TRMT61B, IDH3B, GINS1, EIF5B, EIF4A2, CHD9, TSNAXIP1, RANBP10, MTHFD2, MRS2, FAM227B, DTWD1, ATXN1L, RRN3, PSMA6, NPM1, NFKBIZ, LYSMD3, KIAA1958, ELOVL3, HSDL2-AS1, PSMD12,
LAMTOR5, C14orf119, ACIN1, ZNF573, LAMTOR2, KIF2A, GOT2, C8orf33, RPS6, GSPT1, FBXO8, FAM120B, EZH1, DIS3L2, COMMD1, CEP44, CCT4, CCDC107, TRMT44, TRMO, DYNLT2, PPIG, NUCLEOLIN, IPO4, FNIP1,
ERMARD, EIF3H, DDX19B, CAPS2, C12orf57, C11orf24, ACOX3, ABHD12, AARS1, TRPC4AP, SMARCAL1, RSRC1, PLD6, NEDD8-MDP1, NEDD8, GMPR2, DNAJC10, CHD1, ASNSD1, ASDURF, TRA2B, SF3B6, GNPNAT1, FAM228B, CDK5RAP1,
C20orf96, ZNF37A, WDR87, SNRPB, SIPA1L3, INTS12, GSTCD, CLTC, WDR45B, SNRPG, SACM1L, NANP, KRI1, IFNAR1, EIF2B3, EDEM2, CBLL1, ATR, ZC3H15, UBE2V1, TTPAL, SRSF1, SLC35A3, RPP21, RANBP2,
PRDX1, PARL, OSBPL8, KDM8, DCAF10, CYP20A1, CCNB1, CASC3, WTAP, SOD2, RPS3, PRORP, PPP2R3C, PABPN1, INTS9, HS3ST3A1, HMBOX1, GID8, FAN1, DIDO1, DCTN1, PSMD14, PDRG1, LUC7L3, LMCD1,
GLS, ATP5F1E, AARS2, RBMXL1, NUDCD1, NABP1, KYAT3, ITGB3BP, HEXA, H2BC5, H2BC4, H2AC6, EFCAB7, COG6, CLK1, NUP93, ZNF644, ZNF501, TSN, TMED10, RPS7, N4BP2, MTO1, THUMPD1, SCFD1,
RPL5, NET1, HIRIP3, ZNG1B, B2M, ALAD, ACAD9, UFM1, TMEM101, RRM2, PLK4, NDUFS3, KBTBD4, GTF2A1, GOPC, CNPY3, CLPB, TBL3, SRP54, NEMF, NACA, GTPBP8, C1orf159, ARL6, IFT70A,
RPS27L, PPIL1, HBS1L, COPS7A, CIMIP6, IFT70B, SLC35F5, SETD6, SEC22B, RPL21, MCUR1, LDHA, C6orf89, AMMECR1L, SSNA1, MIS18BP1, GXYLT1, ZNG1F, ZNG1E, ZNG1C, ATP6V1C1, API5, ANAPC2, SHLD2, OPA1,
NRL, NAPB, NAGK, MRPL53, MLLT10, LONP1, GLUD1, FERMT1, DNAJC9, DHRS4L2, DCAF11, COMMD3-BMI1, COMMD3, CATSPERD, BCL7C, WASHC2A, VPS13A, TRIAP1, PSME3, PRMT2, DUS4L-BCAP29, DUS4L, COG5, APMAP, AGGF1,
ACTR5, SRRM1, SPAG16, MRPS18B, H2BC14, H2AC14, BMP2K, ANKRD36B, ZBTB10, TGFBRAP1, SOD1, NGDN, MTHFD2L, ZNF23, TMEM186, SCAMP1, RPL36, RBKS, PMM2, OXA1L, NR1H2, MTR, MIPOL1, LETM1, KCNMB4,
EIF5A2, EFCAB13, COG7, CEP295, C15orf61, BABAM2, SERINC3, RBM14-RBM4, RBM14, PHF3, NSMCE3, MMADHC, KIAA1586, TOMM34, LRP6, COX7C, ATAD2B, SAR1B, DDX1, ZNF891, ZNF10, POLE4, PDK1, MYH7B, GSS,
ACYP2, TTC8, SKA3, MRPL57, ACSL3, TMEM259, MRPL52, ERCC5, CSTF1, AURKA, SDHAF4, DPP9, ABCC6, WDR48, TOMM5, SCN11A, RPTOR, RNASEH1, LTA4H, AAR2, VPS29, RTTN, RSL1D1, RPS15, RAD9B,
MKS1, DUS2, DDX28, ATF2, TUBG1, TNS1, THTPA, SND1, RETREG3, GOSR1, ENOSF1, ABCA5, ZNF268, ZNF2, TMEM256, NOB1, MGA, DHRS4, CCT7, ZNHIT3, ZNF383, RPS27A, PREPL, CLHC1, CAMKMT,
TMEM260, TMBIM6, RAB18, H3C15, H3C14, POLG2, NBN, TBC1D32, RLF, ANKAR, JTB, DIABLO, ZNF343, VCPIP1, RPL9, PALB2, LIAS, DCTN5, C8orf44-SGK3, SNF8, STT3B
